Organism: Homo sapiens
Source: CellMarker 2.0
Tissue: Skin
Condition: Melanoma

Marker genes (1):
- GZMH (granzyme H): experiment (PMID 30595452)

Cell type: Cytotoxic effector T cell, Skin, Melanoma
Papers: Dysfunctional CD8 T Cells Form a Proliferative, Dynamically Regulated Compartment within Human Melanoma. Cell 2019 (PMID 30595452)
